GO0004111 creatine kinase activity
Homo sapiens, miEAA, miRWalk GO mature

microRNAs (9):
hsa-let-7b-5p, hsa-miR-1260b, hsa-miR-196b-5p, hsa-miR-320a-3p, hsa-miR-324-5p, hsa-miR-346, hsa-miR-744-5p, hsa-miR-92a-3p, hsa-miR-935
